Gene list: Deafness autosomal dominant nonsyndromic sensorineural 23
Species: Homo sapiens
Database: Enrichr library Rare Diseases AutoRIF ARCHS4 Predictions
Set type: genes associated with a disease
Resource: https://amp.pharm.mssm.edu/geneshot/

Genes (200):
TGM1, CSTA, EVPL, SERINC2, LCE2A, SERPINB4, SOX15, DMKN, PI3, KRT1, TUBB6, SH2D5, DUSP7, LGALS7B, CAST, EPGN, KPLCE, KRT10, TMEM40, S100A7, TACSTD2, SPRR2G, PLA2G4E, PPP1R13L, MYO1B,
DSC1, KRT14, KRTDAP, KRT6C, CAPNS2, LAMC2, KRT16, RHOD, CPA4, S100A2, ITGB4, ADGRF4, CRYBG2, TNFRSF12A, PERP, KLK6, LCE3D, PKP3, KRT17, GJB4, RAB25, KLK7, SHC1, WFDC5, A2ML1,
ANLN, PGLYRP4, LCE2C, HR, PLEK2, MICALL1, IGFL3, NCCRP1, TGFA, LAMA3, CNOT12, CASP14, RP1-20N18.10, ALOXE3, ASPRV1, CWH43, SPRR1B, GJB3, DSG3, CERS3, LCE2D, S100A14, SDC1, KLF5, CLTB,
CALML3, TP63, SPINK5, FZD6, NDRG1, SBSN, SERPINB12, SACK1B, LCE2B, FOXN1, C1orf116, MMP10, CBLC, IL20RB, TINAGL1, BNC1, SPRR2B, ABCA12, PGLYRP3, RARG, CLCA2, ITGA2, SPRR2D, GJB2, KCTD11,
ITGA6, AJUBA, SACK1G, RIPK4, FHIP1A, KRT5, COL7A1, SPRR2F, IRF6, IVL, LAMB3, CDH3, S100A11, ITGB6, PKP1, SPRR1A, KRT75, LY6D, DEFB4A, KLK8, CALML5, LY6G6C, IFFO2, C19orf33, KRT7,
PPL, KPRP, SERPINB5, SCEL, IL36RN, DSC2, PLA2G2F, SEMA3F, S100A16, AHNAK2, KLK5, F3, EPHA2, GJB5, PNLIPRP3, KLK13, HAS3, KRT6A, AMOTL1, BCAR3, SPRR2A, PTGFRN, DSG1, CTC-518B2.8, ITGA3,
FAT2, C22orf23, IL36G, COL17A1, DUOXA1, CNFN, KLK10, LCE6A, DSP, SFN, ALS2CL, LGALS7, GJB6, SACK1C, FLNB, SPRR2E, GPR87, LIMA1, S100A7A, AREG, JUP, ALOX12B, ZNF750, NECTIN1, DSC3,
LORICRIN, ANXA8, LCE1C, AQP3, CDSN, MYOF, GRHL3, TNS4, TRIM29, ZDHHC5, SLC7A5, RAET1G, KRT6B, KRT16P3, LCE1F, LYPD3, FGFBP1, SERPINB13, PTHLH, FERMT1, PPP4R1, SACK1H, ANXA8L1, LAD1, PLCH2
